Organism: Homo sapiens
Source: GenCC gene-disease validity submissions

Genes (1):
- STX3 (syntaxin 3): strong (autosomal recessive, Labcorp Genetics (formerly Invitae)) PMID:24726755; strong (autosomal recessive, PanelApp Australia) PMID:24726755 PMID:25358429

Disease: retinal dystrophy and microvillus inclusion disease
Identifier: MONDO:0859170
